microRNA set: positive regulation of macrophage activation (GO:0043032)
Species: Rattus norvegicus
Database: miEAA, GO Annotations indirect mature

microRNAs (5):
- rno-miR-182
- rno-miR-1-3p
- rno-miR-27a-3p
- rno-miR-181c-5p
- rno-miR-199a-5p
